RNA polymerase III general transcription initiation factor activity
Macaca mulatta, Gene Ontology annotations

A general transcription initiation factor activity that contributes to transcription start site selection and transcription initiation of genes transcribed by RNA polymerase III. Factors required for RNA polymerase III transcription initiation include TFIIIA, TFIIIB and TFIIIC. RNA polymerase III transcribes genes encoding short RNAs, including tRNAs, 5S rRNA, U6 snRNA, the short ncRNA component of RNases P, the mitochondrial RNA processing (MRP) RNA, the signal recognition particle SRP RNA, and in higher eukaryotes a number of micro and other small RNAs, though there is some variability across species as to whether a given small noncoding RNA is transcribed by RNA polymerase II or RNA polymerase III.

Identifier: GO:0000995
Synonyms: RNA polymerase III general initiation factor activity
Parent terms: is a general transcription initiation factor activity
Aspect: molecular function
Evidence codes: IBA biological aspect of ancestor; IEA electronic annotation

Genes annotated directly (1):
- BRF1 (BRF1 RNA polymerase III transcription initiation factor subunit): enables, IBA

Genes annotated directly: enables, IEA (5):
GTF3C4, GTF3C6, SNAPC4, SNAPC5, TBP

Genes annotated directly: enables, IBA; IEA (4):
- GTF3C5 (general transcription factor IIIC subunit 5)
- GTF3C3 (general transcription factor IIIC subunit 3)
- GTF3C1 (general transcription factor IIIC subunit 1)
- GTF3C2 (general transcription factor IIIC subunit 2)
